# regulation of membrane potential (GO:0042391)

Organism: Mus musculus
Source: miEAA, GO Annotations indirect mature

microRNAs (175):
mmu-miR-1897-5p, mmu-miR-669m-3p, mmu-miR-873a-5p, mmu-miR-181a-5p, mmu-miR-466a-5p, mmu-miR-99b-5p, mmu-miR-692, mmu-miR-362-5p, mmu-miR-106a-5p, mmu-miR-148a-3p, mmu-miR-467g, mmu-miR-706, mmu-let-7b-5p, mmu-miR-878-5p, mmu-miR-93-5p, mmu-miR-125b-2-3p, mmu-miR-136-5p, mmu-miR-105, mmu-miR-539-3p, mmu-miR-3473c, mmu-miR-139-5p, mmu-miR-153-3p, mmu-miR-3475-3p, mmu-miR-876-3p, mmu-miR-1943-5p,
mmu-miR-291a-3p, mmu-miR-466l-5p, mmu-miR-3106-5p, mmu-miR-140-5p, mmu-miR-34b-5p, mmu-miR-758-3p, mmu-miR-295-3p, mmu-miR-466h-5p, mmu-miR-148b-3p, mmu-miR-764-5p, mmu-miR-1971, mmu-miR-509-5p, mmu-miR-5127, mmu-miR-493-3p, mmu-miR-546, mmu-miR-302d-3p, mmu-miR-5101, mmu-miR-672-3p, mmu-miR-467f, mmu-miR-297a-5p, mmu-miR-466e-5p, mmu-miR-106b-5p, mmu-miR-1960, mmu-miR-691, mmu-miR-466q,
mmu-miR-24-3p, mmu-miR-669m-5p, mmu-miR-5125, mmu-miR-684, mmu-miR-20b-5p, mmu-miR-15a-5p, mmu-miR-3065-5p, mmu-miR-5119, mmu-miR-1981-5p, mmu-miR-302b-3p, mmu-miR-152-3p, mmu-miR-26a-5p, mmu-miR-3110-5p, mmu-miR-804, mmu-miR-129-5p, mmu-miR-99a-5p, mmu-miR-302a-3p, mmu-miR-25-3p, mmu-miR-30e-5p, mmu-miR-466k, mmu-miR-466d-3p, mmu-miR-100-5p, mmu-miR-194-5p, mmu-miR-5133, mmu-miR-712-5p,
mmu-miR-466n-5p, mmu-miR-130a-3p, mmu-miR-466a-3p, mmu-miR-297c-5p, mmu-miR-541-5p, mmu-miR-1894-3p, mmu-miR-216a-5p, mmu-miR-124-3p, mmu-miR-466p-5p, mmu-miR-466i-5p, mmu-miR-1931, mmu-miR-379-5p, mmu-miR-3082-3p, mmu-miR-539-5p, mmu-miR-679-3p, mmu-miR-1198-5p, mmu-miR-1264-3p, mmu-miR-669c-3p, mmu-miR-3470b, mmu-miR-149-5p, mmu-miR-150-5p, mmu-miR-19a-3p, mmu-miR-20a-5p, mmu-miR-294-3p, mmu-miR-130b-3p,
mmu-miR-297b-3p, mmu-miR-365-3p, mmu-miR-677-5p, mmu-miR-297b-5p, mmu-miR-511-3p, mmu-miR-190a-5p, mmu-miR-155-5p, mmu-miR-1955-3p, mmu-miR-9-5p, mmu-miR-188-5p, mmu-miR-669f-3p, mmu-miR-204-5p, mmu-miR-340-5p, mmu-miR-1896, mmu-miR-3087-3p, mmu-miR-17-5p, mmu-miR-466f-3p, mmu-miR-466m-3p, mmu-miR-3089-5p, mmu-miR-344c-3p, mmu-miR-376c-3p, mmu-miR-710, mmu-miR-3071-5p, mmu-miR-203-5p, mmu-miR-676-3p,
mmu-miR-466j, mmu-miR-3471, mmu-miR-7b-5p, mmu-miR-1199-5p, mmu-miR-5126, mmu-miR-223-3p, mmu-miR-466m-5p, mmu-miR-466i-3p, mmu-miR-343, mmu-miR-329-3p, mmu-miR-301b-3p, mmu-miR-1903, mmu-miR-31-5p, mmu-miR-3067-5p, mmu-miR-425-5p, mmu-miR-205-5p, mmu-miR-1927, mmu-miR-3969, mmu-miR-694, mmu-miR-882, mmu-miR-1193-5p, mmu-miR-185-5p, mmu-miR-1195, mmu-miR-5114, mmu-miR-574-5p,
mmu-miR-145a-5p, mmu-miR-362-3p, mmu-miR-199a-5p, mmu-miR-466d-5p, mmu-miR-3473a, mmu-miR-3961, mmu-miR-466f, mmu-miR-5124a, mmu-miR-686, mmu-miR-466e-3p, mmu-miR-186-5p, mmu-miR-19b-3p, mmu-miR-466n-3p, mmu-miR-1958, mmu-miR-301a-3p, mmu-miR-3074-5p, mmu-miR-344-3p, mmu-miR-1187, mmu-miR-3103-3p, mmu-miR-466o-3p, mmu-miR-128-3p, mmu-miR-122-5p, mmu-miR-324-3p, mmu-miR-210-3p, mmu-miR-381-3p
